RFX5 (regulatory factor X5)
Homo sapiens, DoRothEA

Confidence scale: A (highest, curated) to E (lowest, predicted from motifs or co-expression)

Confidence A, negative mode of regulation (1):
- COL1A2 (collagen type I alpha 2 chain)

Confidence A, positive mode of regulation (15):
CD74, HLA-DMA, HLA-DMB, HLA-DOA, HLA-DOB, HLA-DPA1, HLA-DPB1, HLA-DQA1, HLA-DQA2, HLA-DQB1, HLA-DRA, HLA-DRB1, HLA-DRB3, HLA-DRB4, HLA-DRB5
